Phenotype: dorsal aorta
Species: Danio rerio
Database: ZFIN single-gene phenotypes, by affected structure or process
Description: Principal unpaired, median artery of the trunk, leading from the paired roots (radices) of the dorsal aorta to the caudal artery.
Identifier: ZFA:0000014
Synonyms: DA; dorsal aortic root
Parent terms: is a anatomical entity; is a artery; part of trunk vasculature; part of axial blood vessel
Child terms with annotated genes: ventral wall of dorsal aorta (119)
Aspect: zebrafish anatomy

Genes whose perturbation gives this phenotype (153):
- hspa12b: (central region decreased width) WT + MO1-hspa12b ZDB-PUB-060921-13
- arhgap18: (decreased diameter) y1Tg + MO2-arhgap18 ZDB-PUB-141127-3
- npas4l: (absent) npas4l<s5/s5> ZDB-PUB-190613-12
- cldn5a (claudin 5a): (absent) WT + MO2-cldn5a ZDB-PUB-201217-6; (blood vessel lumenization decreased process quality) WT + MO2-cldn5a ZDB-PUB-201217-6; (unlumenized) WT + MO2-cldn5a ZDB-PUB-201217-6; 5 more
- tgfbr1a: (blood increased fluid flow) tgfbr1a<bns329/bns329>; s843Tg ZDB-PUB-211006-6
- s1pr1: (endothelial cell decreased amount) s896Tg; ubs1Tg + MO2-s1pr1 ZDB-PUB-121220-12
- sulf1: (blood circulation disrupted) s844Tg; sd2Tg + MO3-sulf1 ZDB-PUB-130904-17
- kdrl: (morphology) kdrl<um19/um19>; y1Tg ZDB-PUB-090310-21; (morphology) WT + MO3-kdrl ZDB-PUB-080801-2
- tnnt2a (troponin T type 2a (cardiac)): (decreased amount) WT + MO1-tnnt2a ZDB-PUB-240511-6; (vascular associated smooth muscle cell decreased amount) s843Tg; uto5Tg + MO1-tnnt2a ZDB-PUB-170126-1; (vascular associated smooth muscle cell absent) s843Tg; uto5Tg + MO1-tnnt2a ZDB-PUB-170126-1; 4 more
- ephb4a: (aplastic) WT + MO1-ephb4a ZDB-PUB-091023-30
- tln1: (blood vessel endothelial cell shortened) tln1<uq1al/uq1al>; uq11bhTg ZDB-PUB-221101-11; (cell-cell junction irregularly shaped) tln1<uq1al/uq1al>; uq11bhTg ZDB-PUB-221101-11; (decreased diameter) tln1<f102k/f102k>; la116Tg ZDB-PUB-150828-8; 3 more
- get3: (blood circulation decreased linear velocity) get3<re02/re02> ZDB-PUB-190830-10
- tbx16: (morphology) tbx16<hi3714Tg/hi3714Tg> ZDB-PUB-090407-3
- gata1a: (vascular associated smooth muscle cell decreased amount) s843Tg; uto5Tg + MO1-gata1a ZDB-PUB-170126-1; (vascular associated smooth muscle cell absent) s843Tg; uto5Tg + MO1-gata1a ZDB-PUB-170126-1; (decreased amount) hu10049Tg + MO1-gata1a ZDB-PUB-170126-1; 1 more
- meis1b: (morphology) WT + MO2-meis1b ZDB-PUB-080801-2; (fused with posterior cardinal vein) y1Tg + MO1-meis1b ZDB-PUB-101108-31
- amotl2b (angiomotin like 2b): (constricted) y1Tg + MO1-amotl2b + MO2-amotl2b + MO3-amotl2b ZDB-PUB-140513-22; (decreased diameter) y1Tg + MO1-amotl2b + MO2-amotl2b + MO3-amotl2b ZDB-PUB-140513-22; (blood vessel lumenization decreased process quality) y1Tg + MO1-amotl2b + MO2-amotl2b + MO3-amotl2b ZDB-PUB-140513-22; 2 more
- cxxc5a: (decreased distance caudal vein) s843Tg + MO4-cxxc5a ZDB-PUB-131119-23
- fer: (decreased diameter) y7Tg + MO3-fer ZDB-PUB-171124-4; (anatomical region disorganized) y7Tg + MO3-fer ZDB-PUB-171124-4; (anatomical region disorganized) sd2Tg; y7Tg + MO3-fer ZDB-PUB-171124-4; 1 more
- tal1: (alkaline phosphatase activity decreased occurrence) tal1<t21384/t21384> (TU) ZDB-PUB-070828-1
- med14: (collapsed) med14<s231/s231>; s843Tg ZDB-PUB-070614-17
- isl2a: (mislocalised) TL + MO4-isl2a + MO5-isl2a ZDB-PUB-170809-12
- fbn3: (decreased diameter) fbn3<gw1/gw1>; y1Tg ZDB-PUB-081001-6
- tie1: (has fewer parts of type dorsal aorta blood vessel endothelial cell) tie1<bns208/bns208>; y7Tg ZDB-PUB-201002-150
- snai2: (decreased amount) um14Tg + MO1-snai2 ZDB-PUB-180913-28
- cxcr4a: (vascular associated smooth muscle cell decreased amount) cxcr4a<y612/y612>; p151Tg; y171Tg ZDB-PUB-201208-40; (increased width) cxcr4a<y612/y612>; p151Tg; y171Tg ZDB-PUB-201208-40
- ncor2: (increased size) y1Tg + MO1-ncor2 ZDB-PUB-140710-1
- notch2: (mural cell decreased amount) notch2<el515/el515>; ncv1Tg; ncv22Tg ZDB-PUB-190116-4; (mural cell decreased amount) ncv1Tg; ncv22Tg + MO2-notch2 ZDB-PUB-190116-4
- egfl7: (obstructed) s843Tg + MO1-egfl7 ZDB-PUB-080226-10; (mislocalised dorsally) s843Tg + MO1-egfl7 ZDB-PUB-080226-10; (unlumenized) s843Tg + MO1-egfl7 ZDB-PUB-080226-10; 1 more
- gata2a: (absent) gata2a<um307/um307> ZDB-PUB-191001-3; (hematopoietic multipotent progenitor cell decreased amount) gata2a<um27/+> ZDB-PUB-211001-5; (structure) gata2a<um27/um27>; la116Tg ZDB-PUB-111011-4
- cpn1: (decreased amount) TL + MO3-cpn1 ZDB-PUB-170514-3
- fn1a: (sprouting angiogenesis process quality) fn1a<kt259/kt259>; s843Tg ZDB-PUB-120905-5; (sprouting angiogenesis process quality) s843Tg + MO3-fn1a ZDB-PUB-120905-5; (increased size) s843Tg + MO3-fn1a ZDB-PUB-120905-5
- bach2a: (decreased amount) AB/EKW + MO1-bach2a ZDB-PUB-200307-2
- gna13b: (shortened) WT + MO2-gna13b ZDB-PUB-101201-39; (shortened) WT + MO3-gna13b ZDB-PUB-101201-39
- amotl2a: (constricted) y1Tg + MO1-amotl2a ZDB-PUB-140513-22; (blood vessel lumenization decreased process quality) s843Tg; sd2Tg + MO1-amotl2a ZDB-PUB-140513-22; (closed) s843Tg; sd2Tg + MO1-amotl2a ZDB-PUB-140513-22; 2 more
- snrkb: (blood vessel endothelial cell decreased amount) WT + MO1-snrkb ZDB-PUB-080902-5
- adgrl2a: (endothelial cell absent) adgrl2a<uto63/uto63>; s843Tg (AB) ZDB-PUB-210929-30; (endothelial cell increased distribution) adgrl2a<uto63/uto63>; ia49Tg; s843Tg (AB) ZDB-PUB-210929-30
- tmem33: (blood vessel endothelial cell decreased amount) WT + MO1-tmem33 + MO2-tmem33 ZDB-PUB-190215-8; (Notch signaling pathway decreased occurrence) WT + MO1-tmem33 + MO2-tmem33 ZDB-PUB-190215-8; (blood vessel endothelial cell decreased amount) qmc61Tg + MO1-tmem33 + MO2-tmem33 ZDB-PUB-190215-8; 1 more
- ptprja: (morphology) AB/TL + MO1-ptprja ZDB-PUB-081008-14; (increased accumulation blood) AB/TL + MO1-ptprja ZDB-PUB-081008-14; (morphology) AB/TL + MO2-ptprja ZDB-PUB-081008-14
- mib1: (disorganized) mib1<ta52b/ta52b> ZDB-PUB-011010-4; (fused with posterior cardinal vein) mib1<ta52b/ta52b> ZDB-PUB-011010-4; (hemorrhagic) AB + CRISPR5-mib1 + CRISPR6-mib1 ZDB-PUB-220126-1; 1 more
- lrrc15: (decreased distribution) lrrc15<kz1/kz1> ZDB-PUB-191220-3; (decreased distribution) WT + MO1-lrrc15 ZDB-PUB-191220-3; (hematopoietic stem cell decreased distribution) WT + MO1-lrrc15 ZDB-PUB-191220-3
- f2r: (decreased size) s843Tg; sd2Tg + MO1-f2r ZDB-PUB-120807-40
- clasp2: (hematopoietic multipotent progenitor cell decreased amount) clasp2<hu902/hu902> (AB/TL) ZDB-PUB-220616-8; (hematopoietic multipotent progenitor cell decreased amount) clasp2<hu901/hu901> (AB/TL) ZDB-PUB-220616-8; (hematopoietic multipotent progenitor cell decreased amount) clasp2<hu902/hu902>; is5Tg; la2Tg (AB/TL) ZDB-PUB-220616-8
- f11r.1: (has fewer parts of type hematopoietic stem cell) f11r.1<sd43/sd43> ZDB-PUB-230501-42
- ndst1b: (malformed) y1Tg + MO1-ndst1b ZDB-PUB-091101-17
- caspa (caspase a): (hematopoietic multipotent progenitor cell decreased amount) caspa<hdb12/hdb12> ZDB-PUB-200819-14
- apc: (blood decreased fluid flow) apc<hu745/hu745> ZDB-PUB-131108-17; (blood circulation decreased process quality) apc<hu745/hu745> ZDB-PUB-131108-17
- fev: (decreased thickness) y1Tg + MO1-fev ZDB-PUB-130423-14; (lacks parts or has fewer parts of type endothelial cell) y7Tg + MO1-fev ZDB-PUB-130423-14
- tbxta: (malformed) tbxta<b160/b160> ZDB-PUB-091023-4
- rspo1 (R-spondin 1): (hematopoietic stem cell decreased amount) rspo1<y135/y135> ZDB-PUB-170115-5; (hematopoietic stem cell decreased amount) WT + MO3-rspo1 ZDB-PUB-170115-5; (hematopoietic stem cell absent) WT + MO3-rspo1 ZDB-PUB-170115-5
- kcnh6a (potassium voltage-gated channel subfamily H member 6a): (decreased diameter) kcnh6a<tb218/tb218> ZDB-PUB-100625-24
- myo6a: (decreased diameter) y1Tg + MO1-myo6a ZDB-PUB-100504-20
- sox10: (absent) sox10<baz1/baz1> ZDB-PUB-190615-12
- dag1: (intersegmental vessel separated from dorsal longitudinal anastomotic vessel) y1Tg + MO1-dag1 ZDB-PUB-110921-31
- runx1: (decreased amount) runx1<hg1/hg1> ZDB-PUB-201212-14
- mvda: (angiogenic sprout mislocalised) y1Tg + MO1-mvda ZDB-PUB-210601-2
- fkrp: (intersegmental vessel separated from dorsal longitudinal anastomotic vessel) y1Tg + MO1-fkrp ZDB-PUB-110921-31
- ccn1l2: (decreased amount) AB + MO2-ccn1l2 ZDB-PUB-190821-7; (decreased amount) AB + MO1-ccn1l2 ZDB-PUB-190821-7; (mislocalised) AB + MO1-ccn1l2 ZDB-PUB-190821-7; 1 more
- rab5c: (decreased distribution) WT + MO4-rab5c ZDB-PUB-200422-79
- mir126a: (decreased diameter) s843Tg + MO4-mir126a ZDB-PUB-120809-4
- gtpbp1l: (decreased amount) WT + MO1-gtpbp1l ZDB-PUB-221224-8
- kat7b: (blood circulation decreased efficacy) s843Tg; sd2Tg + MO3-kat7b ZDB-PUB-180208-13; (blood circulation decreased efficacy) s843Tg; sd2Tg + MO2-kat7b ZDB-PUB-180208-13
- ppfia3: (anatomical margin shape) s843Tg + MO1-ppfia3 ZDB-PUB-161124-16
- cemip2: (endothelial cell decreased amount) cemip2<hu5935/hu5935>; s843Tg ZDB-PUB-170125-2; (endothelial cell decreased distribution) cemip2<hu5935/hu5935>; s843Tg ZDB-PUB-170125-2; (hyaluronic acid increased amount) cemip2<hu5935/hu5935> ZDB-PUB-170125-2
- dab2: (absent) dab2<mu410/mu410> ZDB-PUB-241114-79
- colec12 (collectin subfamily member 12): (hypoplastic) WT + MO2-colec12 ZDB-PUB-111027-18; (aplastic) WT + MO2-colec12 ZDB-PUB-111027-18
- efna1b: (has fewer parts of type hematopoietic stem cell) AB + CRISPR1-efna1b + CRISPR2-efna1b + CRISPR3-efna1b + CRISPR4-efna1b ZDB-PUB-220408-7; (hematopoietic stem cell decreased amount) AB + CRISPR1-efna1b + CRISPR2-efna1b + CRISPR3-efna1b + CRISPR4-efna1b ZDB-PUB-220408-7
- osm: (decreased amount) AB + MO1-osm ZDB-PUB-180522-1
- nr2f2: (fused with posterior cardinal vein) y1Tg + MO1-nr2f2 ZDB-PUB-110613-5
- arl4aa: (decreased distribution) WT + MO1-arl4aa ZDB-PUB-200403-200
- rbm24a (RNA binding motif protein 24a): (absent) zn1Tg + MO1-rbm24a ZDB-PUB-111027-38
- sox7: (lateral region in contact with common cardinal vein) sox7<hu5626/hu5626>; s843Tg ZDB-PUB-150403-2; (blood vessel endothelium decreased amount) s843Tg; um13Tg + MO1-sox7 ZDB-PUB-140108-18; (lateral region in contact with primary head sinus) sox7<hu5626/hu5626>; s843Tg; sd2Tg ZDB-PUB-150403-2; 3 more
- pthlha: (closed) y1Tg + MO2-pthlha ZDB-PUB-130416-21
- krit1: (endothelial cell increased amount) krit1<ty219c/ty219c>; s843Tg ZDB-PUB-190910-1; (dilated) krit1<ty219c/ty219c>; s843Tg ZDB-PUB-190910-1
- nlrp3l: (hematopoietic multipotent progenitor cell decreased amount) WT + MO1-nlrp3l.1 ZDB-PUB-200819-14
- etsrp: (absent) y1Tg + MO2-etsrp ZDB-PUB-160603-3; (absent) zf346Tg + MO1-etsrp + MO2-etsrp ZDB-PUB-130211-6; (absent) s843Tg + MO1-etsrp + MO2-etsrp ZDB-PUB-130211-6; 2 more
- rnf213a: (nucleate erythrocyte decreased velocity) rnf213a<zf1060/zf1060>; sd2Tg; zf531Tg ZDB-PUB-160430-9
- ptprjb.1: (morphology) AB/TL + MO1-ptprjb.1 ZDB-PUB-081008-14
- kitlgb: (decreased amount) AB + MO2-kitlgb ZDB-PUB-180522-1
- fktn (fukutin): (intersegmental vessel separated from dorsal longitudinal anastomotic vessel) y1Tg + MO2-fktn ZDB-PUB-110921-31
- pank2: (decreased distribution) AB + MO1-pank2 ZDB-PUB-151019-5; (malformed) sd2Tg; y1Tg + MO1-pank2 ZDB-PUB-151019-5
- gata2b: (hematopoietic multipotent progenitor cell decreased amount) gata2b<u5008/u5008> ZDB-PUB-211001-5; (hematopoietic multipotent progenitor cell decreased amount) gata2b<u5008/+> ZDB-PUB-211001-5
- hey2: (vascular associated smooth muscle cell decreased amount) s843Tg; uto5Tg + MO1-hey2 ZDB-PUB-170126-1; (aplastic) WT + MO1-hey2 ZDB-PUB-091023-30; (vascular associated smooth muscle cell absent) s843Tg; uto5Tg + MO1-hey2 ZDB-PUB-170126-1; 5 more
- osmr: (decreased amount) AB + MO1-osmr ZDB-PUB-180522-1; (decreased amount) AB + MO2-osmr ZDB-PUB-180522-1
- dre-mir-731: (morphology) WT + MO1-dre-mir-731 ZDB-PUB-181127-30
- bloc1s2: (increased amount) bloc1s2<ioz8/ioz8> ZDB-PUB-161011-12
- pnn: (structure) y1Tg + MO1-pnn ZDB-PUB-120727-18; (structure) y1Tg + MO2-pnn ZDB-PUB-120727-18
- ntn4: (broken) y1Tg + MO1-ntn4 ZDB-PUB-120105-64; (broken) y1Tg + MO2-ntn4 ZDB-PUB-120105-64
- gdf6a: (increased amount) gdf6a<s327/s327>; s843Tg ZDB-PUB-171230-1; (cell-cell junction structure) gdf6a<s327/s327> ZDB-PUB-171230-1; (cell-cell junction decreased length) gdf6a<s327/s327> ZDB-PUB-171230-1; 1 more
- ahr2: (decreased amount) ahr2<hu3335/hu3335> ZDB-PUB-170818-4
- birc2 (baculoviral IAP repeat containing 2): (blood vessel endothelial cell apoptotic) birc2<s805/s805> ZDB-PUB-071016-8
- pth1r: (endothelial cell aplastic) sd2Tg; y1Tg + MO2-pth1r ZDB-PUB-130416-21; (closed) WT + MO2-pth1r ZDB-PUB-130416-21; (closed) qmc61Tg + MO2-pth1r ZDB-PUB-130416-21; 1 more
- col5a1: (incomplete structure) zn1Tg + CRISPR3-col5a1 + CRISPR4-col5a1 ZDB-PUB-220126-1; (hemorrhagic) AB + CRISPR3-col5a1 + CRISPR4-col5a1 ZDB-PUB-220126-1
- jag2b: (hematopoietic stem cell decreased amount) hzm7Et + CRISPR3-jag2b + CRISPR4-jag2b + CRISPR5-jag2b + CRISPR6-jag2b ZDB-PUB-220408-7; (has fewer parts of type hematopoietic stem cell) AB + CRISPR3-jag2b + CRISPR4-jag2b + CRISPR5-jag2b + CRISPR6-jag2b ZDB-PUB-220408-7; (has fewer parts of type hematopoietic stem cell) hzm7Et + CRISPR3-jag2b + CRISPR4-jag2b + CRISPR5-jag2b + CRISPR6-jag2b ZDB-PUB-220408-7; 2 more
- dll4: (decreased diameter) WT + MO1-dll4 ZDB-PUB-121102-21; (has extra parts of type endothelial tip cell) hu4624Tg + MO4-dll4 ZDB-PUB-091120-46; (increased distribution) WT + MO1-dll4 ZDB-PUB-190613-12; 2 more
- itgb1b: (decreased diameter) itgb1b<mi371/mi371>; y1Tg ZDB-PUB-180829-4; (decreased diameter) la116Tg + MO1-itgb1b ZDB-PUB-150828-8
- cald1b: (morphology) WT + MO1-cald1b ZDB-PUB-081105-18
- efnb2a: (aplastic) WT + MO1-efnb2a ZDB-PUB-091023-30
- pard3ab: (decreased diameter) y1Tg + MO1-pard3ab ZDB-PUB-170810-5; (blood vessel lumenization disrupted) y1Tg + MO1-pard3ab ZDB-PUB-170810-5
- mtmr8: (decreased diameter) la116Tg + MO1-mtmr8 ZDB-PUB-100910-31; (decreased size) AB + MO1-mtmr8 ZDB-PUB-100910-31
- cxcl12b: (increased width) cxcl12b<y611/y611>; p151Tg; y171Tg ZDB-PUB-201208-40; (vascular associated smooth muscle cell decreased amount) cxcl12b<y611/y611>; p151Tg; y171Tg ZDB-PUB-201208-40
- ubiad1: (lacks parts or has fewer parts of type blood vessel endothelial cell) ubiad1<s847/s847>; s843Tg ZDB-PUB-130213-4; (lacks parts or has fewer parts of type blood vessel endothelial cell) ubiad1<bns31131/bns31131>; s843Tg ZDB-PUB-130213-4
- drl: (decreased distribution) drl<kz2/kz2> ZDB-PUB-191220-3
- cygb1: (decreased amount) cygb1<sud20/sud20> (RW) ZDB-PUB-201229-21
- pals1a: (dilated) pals1a<m520/m520> ZDB-PUB-121012-5
- ezh1: (increased amount) ezh1<b1394/+> ZDB-PUB-210622-27; (increased amount) AB + MO1-ezh1 ZDB-PUB-210622-27
- eng: (blood cell increased velocity) eng<mu130/mu130> ZDB-PUB-170523-5; (dilated) eng<ump11/ump11>; ko05Tg; la116Tg (AB) ZDB-PUB-230602-39; (blood circulation increased rate of continuous process) eng<ump11/ump11>; ko05Tg; la116Tg (AB) ZDB-PUB-230602-39; 3 more
- prmt5: (decreased size) s940Tg/s940Tg + MO1-prmt5 ZDB-PUB-210622-52; (intersegmental vessel decreased amount) mu101Tg/mu101Tg; nkuasgfp1aTg/nkuasgfp1aTg + MO1-prmt5 ZDB-PUB-210622-52; (intersegmental vessel spatial pattern) y1Tg/y1Tg + MO1-prmt5 ZDB-PUB-210622-52; 3 more
- dre-mir-462: (morphology) WT + MO1-dre-mir-462 ZDB-PUB-181127-30
- ddx18: (hematopoietic stem cell decreased amount) ddx18<hi1727Tg/hi1727Tg> ZDB-PUB-110613-24
- notch1b: (decreased amount) notch1b<zf2046/zf2046>; hu4624Tg; nz101Tg ZDB-PUB-170618-20
- supt16h: (decreased amount) supt16h<sd45/sd45> ZDB-PUB-201125-6; (decreased amount) supt16h<sd45/sd45>; um14Tg ZDB-PUB-201125-6; (Notch signaling pathway decreased magnitude) supt16h<sd45/sd45>; um14Tg ZDB-PUB-201125-6; 2 more
- vhl: (dilated) WT + MO2-vhl ZDB-PUB-150722-7
- ada2b: (decreased amount) y1Tg/y1Tg + CRISPR1-ada2b + CRISPR2-ada2b ZDB-PUB-240523-11
- rps29: (morphology) rps29<hi2903Tg/hi2903Tg> ZDB-PUB-090407-3
- kcnj8: (blood decreased velocity) kcnj8<hu11872/+> ZDB-PUB-181026-16; (blood decreased velocity) kcnj8<hu11872/hu11872> ZDB-PUB-181026-16
- wdr43: (morphology) wdr43<hi821aTg/hi821aTg> ZDB-PUB-090407-3
- gipc1: (angiogenic sprout immature) y1Tg + MO1-gipc1 ZDB-PUB-100322-11
- il1rl1: (decreased amount) WT + MO1-il1rl1 ZDB-PUB-200819-14
- col4a1: (increased elasticity) col4a1<st93/st93>; y1Tg ZDB-PUB-161204-3; (increased diameter) y1Tg + MO1-col4a1 ZDB-PUB-161204-3; (increased diameter) col4a1<st93/st93>; y1Tg ZDB-PUB-161204-3; 1 more
- tspan18a: (spatial pattern) y1Tg + MO2-tspan18a (TU) ZDB-PUB-200724-5
- phactr1 (phosphatase and actin regulator 1): (dilated) s843Tg + MO1-phactr1 ZDB-PUB-161030-6
- gli2a: (morphology) gli2a<s406/s406> (TL) ZDB-PUB-070614-17
- wdi: (degenerate) wdi<s631/s631>; s843Tg ZDB-PUB-070614-17
- nop10: (hematopoietic stem cell decreased amount) nop10<hi2578Tg/hi2578Tg> ZDB-PUB-110920-38
- fgf10a: (mislocalised) AB + MO3-fgf10a ZDB-PUB-170214-263; (increased amount) AB + MO3-fgf10a ZDB-PUB-170214-263
- cxcr4b: (circulating cell has extra parts of type neutrophil) cxcr4b<t26035/t26035>; i114Tg ZDB-PUB-170222-7
- wnt16 (wingless-type MMTV integration site family, member 16): (hematopoietic stem cell absent) WT + MO2-wnt16 ZDB-PUB-170115-5
- flt1: (endothelial cell increased amount) flt1<ka601/ka601>; y7Tg ZDB-PUB-170111-3
- jam3b: (hematopoietic stem cell decreased distribution) jam3b<sa37/sa37> ZDB-PUB-191220-3; (decreased distribution) jam3b<sa37/sa37> ZDB-PUB-191220-3; (absent) jam3b<sa37/sa37> ZDB-PUB-191220-3; 1 more
- sh3kbp1: (decreased diameter) zn1Tg + MO1-sh3kbp1 ZDB-PUB-130410-33; (blood vessel lumenization decreased process quality) zn1Tg + MO1-sh3kbp1 ZDB-PUB-130410-33
- rasip1 (Ras interacting protein 1): (structure) s843Tg; sd2Tg + MO1-rasip1 + MO4-tp53 ZDB-PUB-130807-5
- sec14l8: (attached to posterior cardinal vein) s843Tg + MO3-sec14l8 ZDB-PUB-190410-5; (attached to posterior cardinal vein) sec14l8<tsu36cd/tsu36cd>; s843Tg ZDB-PUB-190410-5; (attached to posterior cardinal vein) s843Tg + MO2-sec14l8 ZDB-PUB-190410-5; 6 more
- slc16a2: (increased amount) AB + MO5-slc16a2 ZDB-PUB-171204-35
- vegfaa: (blood vessel endothelial cell absent) vegfaa<zf1090/zf1090>; s843Tg ZDB-PUB-171019-22; (absent) vegfaa<zf1090/zf1090>; s843Tg ZDB-PUB-171019-22; (aplastic) WT + MO3-vegfaa ZDB-PUB-091023-30; 3 more
- smad2: (morphology) la116Tg + MO1-smad2 (AB) ZDB-PUB-070303-21
- egfra: (blood vessel lumenization decreased process quality) zn1Tg + MO1-egfra ZDB-PUB-130410-33; (decreased diameter) zn1Tg + MO1-egfra ZDB-PUB-130410-33
- plcg1: (angiogenic sprout decreased amount) y1Tg + MO4-plcg1 ZDB-PUB-161030-17; (morphology) plcg1<hi2335Tg/hi2335Tg> ZDB-PUB-090407-3; (unlumenized) plcg1<m582/m582> (AB) ZDB-PUB-050711-7; 4 more
- bif1.1: (decreased amount) AB + MO1-bif1.1 ZDB-PUB-190308-4
- sestd1: (fused with posterior cardinal vein) sestd1<s828/s828>; s843Tg ZDB-PUB-070614-17
- kitb: (decreased amount) AB + MO2-kitb ZDB-PUB-180522-1; (decreased amount) AB + MO1-kitb ZDB-PUB-180522-1
- hspg2: (collapsed) WT + MO3-hspg2 ZDB-PUB-080429-1
- glrx2: (blood circulation decreased process quality) WT + MO1-glrx2 ZDB-PUB-140620-7
- heg1 (heart development protein with EGF like domains 1): (dilated) heg1<nwc1/nwc1> ZDB-PUB-201120-147
- cxcl12a: (circulating cell has extra parts of type neutrophil) cxcl12a<t30516/t30516>; i114Tg ZDB-PUB-170222-7
- calcrla (calcitonin receptor like receptor a): (morphology) AB + MO1-calcrla ZDB-PUB-080311-8; (morphology) zn1Tg + MO2-calcrla ZDB-PUB-080311-8; (decreased size) y1Tg + MO1-calcrla ZDB-PUB-080311-8; 1 more
- acvrl1: (increased amount) acvrl1<ft09e/ft09e> ZDB-PUB-150515-10
- piezo1: (nucleate erythrocyte decreased amount) WT + MO2-piezo1 ZDB-PUB-130805-16
- frzb: (lumen decreased diameter) zf3509Tg + MO4-frzb ZDB-PUB-201128-5
- sh3gl3b: (blood vessel lumenization decreased process quality) zn1Tg + MO1-sh3gl3b ZDB-PUB-130410-33; (decreased diameter) zn1Tg + MO1-sh3gl3b ZDB-PUB-130410-33; (decreased diameter) zn1Tg + MO1-sh3gl3b ZDB-PUB-090330-6
- sox18: (blood vessel endothelium decreased amount) s843Tg; um13Tg + MO1-sox18 ZDB-PUB-140108-18; (decreased amount) zf2188Tg + MO1-sox18 ZDB-PUB-170618-20
- tpd52: (hematopoietic stem cell decreased distribution) AB + MO1-tpd52 ZDB-PUB-201120-77
- myh9a: (distended) WT + MO1-myh9a ZDB-PUB-110823-5
- smyd3 (SET and MYND domain containing 3): (increased amount) AB + MO1-smyd3 ZDB-PUB-210603-22

Further genes annotated to more specific terms (88):
ackr5, adora2b, ap2a1, arrb1, cebp1, chd7, cldn5b, crhb, csf3r, cxcl8a, cyp27b1, cyp2r1, ddx41, ddx46, dld, dnmt3bb.1, drc9, erf, esr2a, ezh2, fgfr2, fgfr3, fgfr4, fsd1, g6pc3,
gfi1aa, gpr183a, gpr65, hal, hdac1, hif1ab, hlx1, ifng1, ifngr1, ift88, irf2bp2b, jag1a, kif3a, lrsam1, mecom, metap2b, mettl22, mettl3, mir142a, mmp2, myb, mycb, myd88, ncoa1, nedd4a,
nfkbiaa, nipblb, nop14, notch1a, nr3c1, pkd2, prdm16, ptger4a, ptn, rap1b, rnf4, rpl22l1, sf3a3, sf3b1, smarca4a, smyd5, snrnp70, spi1b, spi2, srebf2, supt5h, tdg.1, tert, tgfb1b, tgfb3,
tgfbr2b, tlr4bb, tnfa, tnfrsf1b, tph1a, tph1b, tph2, uchl5, uhrf1, vdra, wnt9a, yjefn3, ythdf2
